Organism: Schizosaccharomyces pombe
Source: PomBase single-locus phenotype annotations

Genes whose perturbation gives this phenotype (1):
- hmt1 (vacuolar phytochelatin and glutathione S-conjugate ABC family transmembrane transporter Hmt1): hmt1delta (deletion, cell growth assay) PMID:19001374

Phenotype: normal growth on arsenic
A phenotype in which vegetative cell population growth is normal (i.e. indistinguishable from wild type) in a medium containing an arsenic-containing substance.
Identifier: FYPO:0004368
Synonyms: normal cell population growth in presence of arsenic; normal cell population growth on arsenic; normal growth on arsenic molecular entity; normal growth on arsenic-containing substance; normal vegetative cell population growth on arsenic
Parent terms: is a normal vegetative cell population growth
